Organism: Homo sapiens
Source: Harmonizome dataset HuBMAP ASCT+B Annotations
Set type: cell type
Association: gene-cell type associations from curated genetic association studies
Measurement: association by various assays and literature curation

Genes (9):
CNN1, KRT14, ELF3, KRT5, CDH1, MYH11, EPCAM, FXYD3, ACTA2

Gene set: Trachea_CT1_myoepithelial cell of trachea gland
Link: http://purl.obolibrary.org/obo/CL_4033021
